Organism: Macaca mulatta
Source: Gene Ontology annotations
Aspect: molecular function
Evidence codes: IEA electronic annotation

Genes annotated directly (3):
- PARK7 (Parkinsonism associated deglycase): enables, IEA
- SAE1: enables, IEA
- UBA2: enables, IEA

GO term: small protein activating enzyme binding
Binding to a small protein activating enzyme, such as ubiquitin-activating enzyme.
Identifier: GO:0044388
Parent terms: is a enzyme binding
